myeloid dendritic cell chemotaxis (GO:0002408)
Homo sapiens, miEAA, GO Annotations indirect mature

microRNAs (6):
hsa-let-7a-5p, hsa-miR-148b-3p, hsa-miR-199a-5p, hsa-miR-21-5p, hsa-miR-335-5p, hsa-miR-9-5p
